GO term: positive regulation of male gonad development
Species: Bos taurus
Database: Gene Ontology annotations
Description: Any process that activates or increases the frequency, rate or extent of male gonad development.
Identifier: GO:2000020
Synonyms: positive regulation of testicular development; positive regulation of testis development
Parent terms: is a positive regulation of gonad development; is a regulation of male gonad development
Regulates: positively regulates male gonad development
Aspect: biological process
Evidence codes: IEA electronic annotation; ISS sequence or structural similarity

Genes annotated directly (1):
- CITED2 (Cbp/p300 interacting transactivator with Glu/Asp rich carboxy-terminal domain 2): involved in, ISS; IEA

Genes annotated directly: involved in, IEA (4):
- DHX37 (DEAH-box helicase 37)
- NR5A1 (nuclear receptor subfamily 5 group A member 1)
- SOX9 (SRY-box transcription factor 9)
- ZFPM2 (zinc finger protein, FOG family member 2)
